NCI-H1573
Homo sapiens, Enrichr library DepMap CRISPR GeneDependency CellLines 2023

Set type: genes whose CRISPR knockout reduces the fitness of a cancer cell line
Resource: https://depmap.org/

Genes (359):
ABCD1, ABHD11, ACTL9, ADAM33, ADAMTS4, ADPGK, ADRM1, AJM1, AK2, AKAP8L, ALG10B, AMBRA1, ANKDD1A, ANKDD1B, ARHGDIA, ARHGEF2, ARID2, ARPC2, ASB1, ASCL5, ASPM, ATM, ATP23, ATP5MC1, ATP5MC2,
ATP5PF, ATXN2, BAIAP2, BCDIN3D, BCL9, BLOC1S3, BMAL1, BMP8B, BRMS1, BSN, C17orf58, C19orf33, C1QL2, C2orf69, CABP4, CACNB3, CARF, CARM1, CASC3, CCDC125, CCDC137, CCDC160, CCDC43, CCDC74B, CCDC78,
CCL21, CCL4, CD151, CD276, CD300C, CDC42EP2, CDK2AP2, CDK5RAP3, CDK6, CENPX, CEP131, CEP68, CEP85, CFAP57, CHM, CHTOP, CIAO2A, CIMIP2A, CLK2, CLTB, CLTCL1, CNIH2, COG4, COIL, COMMD6,
CORO6, CRYBB3, CSH2, CTAGE9, CUL2, DBP, DDA1, DGCR2, DKK1, DNAJA1, DPRX, DSCC1, DVL1, DYNLT3, ECHDC2, EDC4, EEF1AKMT2, EEFSEC, EFNA3, EIF5AL1, EIF5B, ELAVL1, ELL3, ENKD1, EP300,
EPOP, ESYT1, EXOC8, EXTL2, FAM177A1, FAM185A, FAM229A, FANCF, FANCM, FKBP1A, FPGS, FURIN, GAGE12H, GALNT10, GCFC2, GCH1, GP1BB, GPR45, GPX1, GRB14, GSDMD, GSTM3, GSTP1, H2AC7, H2BC18,
H2BC26, H3C6, H4C7, HAP1, HAPSTR1, HARBI1, HECTD1, HIGD2A, HJV, HMGXB3, HOXB9, HSPB9, HUS1, HYAL2, ICE2, IER3IP1, IFRD2, IGFBPL1, IMPDH2, ING5, IQCC, IRS2, IRX3, ISYNA1, JPH4,
KCNC4, KCNK12, KCNK4, KCNK9, KIAA1143, KIF22, KIF26A, KIFAP3, KIFC2, KLF2, KLLN, KPNA2, KRAS, KRT81, KRTAP10-9, LCE3A, LDLR, LIAS, LIN7C, LIPM, LIPT1, LLPH, LMTK2, LRFN4, LRP4,
LRP5, LRRC8E, LTAP1, LTF, LUC7L2, LYPD3, LYRM2, MAGEH1, MAIP1, MAP6, MAPK15, MARK2, MAST2, MATK, MATN1, MDH2, MEIS3, METTL15, MIEF2, MIGA2, MLX, MOK, MROH6, MROH7, MRPL51,
MRPS28, MRPS31, MSI1, MYL4, MYOM3, NASP, NDUFA6, NFE2L2, NME2, NOTO, NPTXR, NSMCE4A, NUP42, OBSL1, OLA1, OPN5, OR10H1, OR1L6, OR4K1, OR4N2, OR5A2, OR6C6, OVGP1, PAQR7, PARS2,
PC, PHF12, PIGH, PIGL, PIGY, PIK3R3, PITPNM1, PKDCC, PKIG, PLEKHG4, PLEKHM1, PLVAP, PNISR, PNMA1, POGZ, POU4F1, PRDM10, PRDX6, PRPF39, PRR7, PRUNE1, PSMG1, PSTK, PTK2, PUM1,
PXN, QNG1, QRICH1, RAC3, RAD54L2, RASL10A, RCC1L, REV3L, RFK, RHBDF1, RHOF, RHPN1, RNF168, RNF207, RTL8A, SCRT1, SCYL1, SDHAF1, SEPHS2, SEPSECS, SERINC4, SERPIND1, SETDB1, SH3GLB2, SHLD2,
SIGMAR1, SINHCAF, SLC25A10, SLC27A2, SLC2A1, SLC33A1, SLC38A2, SLC39A10, SLC39A6, SLF2, SLX9, SMG8, SP5, SPACA9, SPAG5, SPICE1, SPINT1, SPTAN1, SRM, SSBP3, SSR3, ST6GAL2, STAMBP, STAT5B, STX4,
SULT1A1, SUZ12, SYNPO2L, TACC3, TADA2A, TAF11, TAF1D, TAPT1, TCIRG1, TEPSIN, TFAP4, TGIF1, THAP7, TKT, TMEM134, TMEM204, TMEM223, TMEM63C, TNS2, TOR2A, TRAF4, TRIM9, TRNAU1AP, TSC22D4, TSPYL5,
TTC28, TTLL5, TUBB3, TUBG2, TUFM, TUFT1, TXNDC15, TYRO3, UBAP2L, UBE2H, UBIAD1, UBR2, UBXN6, UCN, UFM1, ULBP3, UNC13D, UPF3A, USE1, USP19, UXS1, VPS4A, VTI1B, WDR26, WDR76,
XKR7, XYLT2, YWHAG, ZC3H13, ZMAT1, ZNF414, ZRANB2, ZSWIM7, ZYG11B
